Organism: Homo sapiens
Source: miEAA, GO Annotations indirect mature

microRNAs (150):
hsa-miR-1-3p hsa-miR-106a-5p hsa-miR-106b-5p hsa-miR-122-5p hsa-miR-1236-3p hsa-miR-124-3p hsa-miR-1253 hsa-miR-1293 hsa-miR-1295b-5p hsa-miR-130a-3p hsa-miR-130b-3p hsa-miR-148a-3p hsa-miR-152-3p hsa-miR-153-5p hsa-miR-15b-5p hsa-miR-16-5p hsa-miR-17-3p hsa-miR-17-5p hsa-miR-181a-5p hsa-miR-1827 hsa-miR-186-5p hsa-miR-1910-3p hsa-miR-1912-3p hsa-miR-194-3p hsa-miR-195-5p
hsa-miR-198 hsa-miR-199a-3p hsa-miR-19a-3p hsa-miR-19a-5p hsa-miR-19b-1-5p hsa-miR-19b-2-5p hsa-miR-19b-3p hsa-miR-200b-3p hsa-miR-200c-3p hsa-miR-206 hsa-miR-20a-5p hsa-miR-20b-5p hsa-miR-210-3p hsa-miR-218-5p hsa-miR-219b-3p hsa-miR-25-5p hsa-miR-2682-5p hsa-miR-26a-5p hsa-miR-26b-5p hsa-miR-296-5p hsa-miR-301a-3p hsa-miR-301b-3p hsa-miR-302f hsa-miR-3150b-3p hsa-miR-3197
hsa-miR-320a-3p hsa-miR-335-5p hsa-miR-338-3p hsa-miR-338-5p hsa-miR-34a-5p hsa-miR-34b-5p hsa-miR-34c-5p hsa-miR-362-3p hsa-miR-363-5p hsa-miR-3666 hsa-miR-3680-3p hsa-miR-3689d hsa-miR-3714 hsa-miR-375-3p hsa-miR-3910 hsa-miR-3918 hsa-miR-3919 hsa-miR-3973 hsa-miR-424-3p hsa-miR-4295 hsa-miR-4316 hsa-miR-4328 hsa-miR-433-5p hsa-miR-4483 hsa-miR-449a
hsa-miR-449b-5p hsa-miR-449c-5p hsa-miR-450b-5p hsa-miR-454-3p hsa-miR-4649-3p hsa-miR-4685-5p hsa-miR-4711-5p hsa-miR-4722-5p hsa-miR-4768-3p hsa-miR-4784 hsa-miR-4799-5p hsa-miR-506-3p hsa-miR-507 hsa-miR-519a-3p hsa-miR-519b-3p hsa-miR-519c-3p hsa-miR-519d-3p hsa-miR-520a-5p hsa-miR-525-5p hsa-miR-526b-3p hsa-miR-548a-5p hsa-miR-548aa hsa-miR-548ab hsa-miR-548ad-5p hsa-miR-548ae-5p
hsa-miR-548ak hsa-miR-548am-5p hsa-miR-548ap-3p hsa-miR-548ap-5p hsa-miR-548aq-5p hsa-miR-548ar-5p hsa-miR-548as-3p hsa-miR-548as-5p hsa-miR-548at-3p hsa-miR-548au-5p hsa-miR-548ay-3p hsa-miR-548ay-5p hsa-miR-548az-5p hsa-miR-548b-5p hsa-miR-548bb-5p hsa-miR-548c-5p hsa-miR-548d-5p hsa-miR-548h-5p hsa-miR-548i hsa-miR-548j-5p hsa-miR-548o-5p hsa-miR-548t-3p hsa-miR-548t-5p hsa-miR-548w hsa-miR-548y
hsa-miR-553 hsa-miR-557 hsa-miR-559 hsa-miR-6089 hsa-miR-6134 hsa-miR-6511a-5p hsa-miR-658 hsa-miR-6745 hsa-miR-6748-5p hsa-miR-6756-5p hsa-miR-6758-5p hsa-miR-6765-5p hsa-miR-6766-5p hsa-miR-6770-5p hsa-miR-6808-5p hsa-miR-6837-5p hsa-miR-6851-5p hsa-miR-6856-5p hsa-miR-6880-5p hsa-miR-6893-5p hsa-miR-7112-3p hsa-miR-7847-3p hsa-miR-9-5p hsa-miR-93-5p hsa-miR-940

microRNA set: sorting endosome (GO:0097443)
